Regulator: HDAC5 (histone deacetylase 5)
Organism: Homo sapiens
Source: RegNetwork

Targets (44):
- UBC (ubiquitin C)
- NRIP1 (nuclear receptor interacting protein 1)
- NFKB2 (nuclear factor kappa B subunit 2)
- ANKRD11 (ankyrin repeat domain 11)
- SLC2A1 (solute carrier family 2 member 1)
- MEF2C (myocyte enhancer factor 2C)
- FGF2 (fibroblast growth factor 2)
- CAMTA2 (calmodulin binding transcription activator 2)
- YWHAE (tyrosine 3-monooxygenase/tryptophan 5-monooxygenase activation protein epsilon)
- SFN (stratifin)
- SLIT2 (slit guidance ligand 2)
- BCOR (BCL6 corepressor)
- GATA1 (GATA binding protein 1)
- KLF4 (KLF transcription factor 4)
- SLC2A4 (solute carrier family 2 member 4)
- YY1 (YY1 transcription factor)
- CBX5 (chromobox 5)
- CAMK1 (calcium/calmodulin dependent protein kinase I)
- GCM1 (GCM transcription factor 1)
- BCL6 (BCL6 transcription repressor)
- YWHAB (tyrosine 3-monooxygenase/tryptophan 5-monooxygenase activation protein beta)
- NCOR2 (nuclear receptor corepressor 2)
- ZBTB16 (zinc finger and BTB domain containing 16)
- RFXANK (regulatory factor X associated ankyrin containing protein)
- NCOR1 (nuclear receptor corepressor 1)
- DDX20 (DEAD-box helicase 20)
- RUNX3 (RUNX family transcription factor 3)
- ANKRA2 (ankyrin repeat family A member 2)
- MEF2A (myocyte enhancer factor 2A)
- IGF2 (insulin like growth factor 2)
- WT1 (WT1 transcription factor)
- GNB1 (G protein subunit beta 1)
- EEF1G (eukaryotic translation elongation factor 1 gamma)
- GABARAP (GABA type A receptor-associated protein)
- SUV39H1 (SUV39H1 histone lysine methyltransferase)
- HDAC5 (histone deacetylase 5)
- MEF2D (myocyte enhancer factor 2D)
- GATA2 (GATA binding protein 2)
- PHB2 (prohibitin 2)
- CIITA (class II major histocompatibility complex transactivator)
- HR (HR lysine demethylase and nuclear receptor corepressor)
- HDAC3 (histone deacetylase 3)
- BRMS1 (BRMS1 transcriptional repressor and anoikis regulator)
- PRKD1 (protein kinase D1)
